# metal resistance: decreased (manganese(2+))

Organism: Candida albicans SC5314
Source: Candida Genome Database phenotype annotations

Genes whose perturbation gives this phenotype (3):
- VPS51 (Vps51p): null, homozygous diploid, large-scale survey PMID:24363364
- TFP1 (H(+)-transporting V1 sector ATPase subunit A): null, homozygous diploid, classical genetics PMID:25220074
- VPS15 (ubiquitin-binding serine/threonine protein kinase): null, homozygous diploid, large-scale survey PMID:24363364

Parent terms: is a metal resistance: decreased
